Organism: Homo sapiens
Source: MSigDB 2026.2.Hs, GO biological process

Members (128):
- ABCD1 (ATP binding cassette subfamily D member 1)
- ACTN3 (actinin alpha 3)
- ADCY10 (adenylate cyclase 10)
- AK4 (adenylate kinase 4)
- AKT1 (AKT serine/threonine kinase 1)
- AKT2 (AKT serine/threonine kinase 2)
- ALDOB (aldolase, fructose-bisphosphate B)
- APP (amyloid beta precursor protein)
- ARL2 (ARF like GTPase 2)
- ARNT (aryl hydrocarbon receptor nuclear translocator)
- ATP7A (ATPase copper transporting alpha)
- CBFA2T3 (CBFA2/RUNX1 partner transcriptional co-repressor 3)
- CCNB1 (cyclin B1)
- CDK1 (cyclin dependent kinase 1)
- CHCHD2 (coiled-coil-helix-coiled-coil-helix domain containing 2)
- COXFA4L2 (cytochrome c oxidase hypoxia associated subunit FA4L2)
- CXXC5 (CXXC finger protein 5)
- DYRK2 (dual specificity tyrosine phosphorylation regulated kinase 2)
- EIF6 (eukaryotic translation initiation factor 6)
- ENPP1 (ectonucleotide pyrophosphatase/phosphodiesterase 1)
- EP300 (EP300 lysine acetyltransferase)
- EPM2AIP1 (EPM2A interacting protein 1)
- ETFRF1 (electron transfer flavoprotein regulatory factor 1)
- FBP1 (fructose-bisphosphatase 1)
- FLCN (folliculin)
- GAPDHS (glyceraldehyde-3-phosphate dehydrogenase, spermatogenic)
- GCK (glucokinase)
- GCKR (glucokinase regulator)
- GHITM (growth hormone inducible transmembrane protein)
- GIT1 (GIT ArfGAP 1)
- GRB10 (growth factor receptor bound protein 10)
- GSK3A (glycogen synthase kinase 3 alpha)
- GSK3B (glycogen synthase kinase 3 beta)
- HDAC4 (histone deacetylase 4)
- HIF1A (hypoxia inducible factor 1 subunit alpha)
- IDE (insulin degrading enzyme)
- IFNAR1 (interferon alpha and beta receptor subunit 1)
- IFNG (interferon gamma)
- IFNLR1 (interferon lambda receptor 1)
- IGF1 (insulin like growth factor 1)
- IGF2 (insulin like growth factor 2)
- IL10RB (interleukin 10 receptor subunit beta)
- IL4 (interleukin 4)
- INPP5K (inositol polyphosphate-5-phosphatase K)
- INS (insulin)
- INSR (insulin receptor)
- IRS1 (insulin receptor substrate 1)
- IRS2 (insulin receptor substrate 2)
- ISCU (iron-sulfur cluster assembly enzyme)
- JMJD8 (jumonji domain containing 8)
- KHK (ketohexokinase)
- MACROH2A1 (macroH2A.1 histone)
- MIR1271 (microRNA 1271)
- MIR15B (microRNA 15b)
- MIR195 (microRNA 195)
- MIR210 (microRNA 210)
- MLDHR (mitochondrial lactate dehydrogenase regulator)
- MLST8 (MTOR associated protein MLST8)
- MLXIPL (MLX interacting protein like)
- MTOR (mechanistic target of rapamycin kinase)
- NCOR1 (nuclear receptor corepressor 1)
- NOP53 (NOP53 ribosome biogenesis factor)
- NOS2 (nitric oxide synthase 2)
- NUPR1 (nuclear protein 1, transcriptional regulator)
- OAS1 (2'-5'-oligoadenylate synthetase 1)
- OGT (O-linked N-acetylglucosamine (GlcNAc) transferase)
- OPN3 (opsin 3)
- P2RX7 (purinergic receptor P2X 7)
- PARK7 (Parkinsonism associated deglycase)
- PASK (PAS domain containing serine/threonine kinase)
- PFKFB1 (6-phosphofructo-2-kinase/fructose-2,6-biphosphatase 1)
- PFKFB2 (6-phosphofructo-2-kinase/fructose-2,6-biphosphatase 2)
- PFKFB3 (6-phosphofructo-2-kinase/fructose-2,6-biphosphatase 3)
- PFKFB4 (6-phosphofructo-2-kinase/fructose-2,6-biphosphatase 4)
- PHKA1 (phosphorylase kinase regulatory subunit alpha 1)
- PHKG2 (phosphorylase kinase catalytic subunit gamma 2)
- PINK1 (PTEN induced kinase 1)
- PNPT1 (polyribonucleotide nucleotidyltransferase 1)
- PPARA (peroxisome proliferator activated receptor alpha)
- PPIF (peptidylprolyl isomerase F)
- PPP1CA (protein phosphatase 1 catalytic subunit alpha)
- PPP1R3A (protein phosphatase 1 regulatory subunit 3A)
- PPP1R3B (protein phosphatase 1 regulatory subunit 3B)
- PPP1R3C (protein phosphatase 1 regulatory subunit 3C)
- PPP1R3D (protein phosphatase 1 regulatory subunit 3D)
- PPP1R3E (protein phosphatase 1 regulatory subunit 3E)
- PPP1R3F (protein phosphatase 1 regulatory subunit 3F)
- PPP1R3G (protein phosphatase 1 regulatory subunit 3G)
- PPP2CA (protein phosphatase 2 catalytic subunit alpha)
- PRDM16 (PR/SET domain 16)
- PRELID1 (PRELI domain containing 1)
- PRKAA1 (protein kinase AMP-activated catalytic subunit alpha 1)
- PRKAA2 (protein kinase AMP-activated catalytic subunit alpha 2)
- PRKACA (protein kinase cAMP-activated catalytic subunit alpha)
- PRKAG1 (protein kinase AMP-activated non-catalytic subunit gamma 1)
- PRKAG2 (protein kinase AMP-activated non-catalytic subunit gamma 2)
- PRKAG3 (protein kinase AMP-activated non-catalytic subunit gamma 3)
- PRXL2C (peroxiredoxin like 2C)
- PSEN1 (presenilin 1)
- PTH (parathyroid hormone)
- RBPJ (recombination signal binding protein for immunoglobulin kappa J region)
- RHOA (ras homolog family member A)
- RPTOR (regulatory associated protein of MTOR complex 1)
- SELENOS (selenoprotein S)
- SHMT2 (serine hydroxymethyltransferase 2)
- SIRT3 (sirtuin 3)
- SIRT6 (sirtuin 6)
- SLC25A33 (solute carrier family 25 member 33)
- SLC2A6 (solute carrier family 2 member 6)
- SLC4A4 (solute carrier family 4 member 4)
- SNCA (synuclein alpha)
- SORBS1 (sorbin and SH3 domain containing 1)
- SRC (SRC proto-oncogene, non-receptor tyrosine kinase)
- STARD7 (StAR related lipid transfer domain containing 7)
- STING1 (stimulator of interferon response cGAMP interactor 1)
- SURMIR (SLC35A4 uORF mitochondrial inner membrane regulator)
- TEFM (transcription elongation factor, mitochondrial)
- TIGAR (TP53 induced glycolysis regulatory phosphatase)
- TNF (tumor necrosis factor)
- TP53 (tumor protein p53)
- TRAP1 (TNF receptor associated protein 1)
- TRIM63 (tripartite motif containing 63)
- TRPV4 (transient receptor potential cation channel subfamily V member 4)
- UCHL1 (ubiquitin C-terminal hydrolase L1)
- UQCC2 (ubiquinol-cytochrome c reductase complex assembly factor 2)
- VCP (valosin containing protein)
- ZBTB20 (zinc finger and BTB domain containing 20)
- ZBTB7A (zinc finger and BTB domain containing 7A)

Gene list: GOBP_REGULATION_OF_GENERATION_OF_PRECURSOR_METABOLITES_AND_ENERGY
regulation of generation of precursor metabolites and energy
Exact source: GO:0043467
